Organism: Rattus norvegicus
Source: Alliance of Genome Resources disease annotations
Evidence codes: IEA electronic annotation

Associated genes (17):
- Aqp4 (aquaporin 4): implicated via orthology, IEA based on AQP4 (Hsa) | marker via orthology, IEA based on AQP4 (Hsa)
- H2-m10.6l (histocompatibility 2, M region locus 10.6 like): implicated via orthology, IEA based on HLA-B (Hsa)
- Hspa1a (heat shock protein family A (Hsp70) member 1A): implicated via orthology, IEA based on HSPA1A (Hsa)
- Mthfr (methylenetetrahydrofolate reductase): implicated via orthology, IEA based on MTHFR (Hsa)
- Ptpn22 (protein tyrosine phosphatase, non-receptor type 22): implicated via orthology, IEA based on PTPN22 (Hsa)
- RT1-A1 (RT1 class Ia, locus A1): implicated via orthology, IEA based on HLA-B (Hsa)
- RT1-A2 (RT1 class Ia, locus A2): implicated via orthology, IEA based on HLA-B (Hsa)
- RT1-CE1 (RT1 class I, locus1): implicated via orthology, IEA based on HLA-B (Hsa)
- RT1-CE11 (RT1 class I, locus CE11): implicated via orthology, IEA based on HLA-B (Hsa)
- RT1-CE14 (RT1 class I, locus CE14): implicated via orthology, IEA based on HLA-B (Hsa)
- RT1-CE16 (RT1 class I, locus CE16): implicated via orthology, IEA based on HLA-B (Hsa)
- RT1-CE2 (RT1 class I, locus CE2): implicated via orthology, IEA based on HLA-B (Hsa)
- RT1-Db1 (RT1 class II, locus Db1): implicated via orthology, IEA based on HLA-DRB1 (Hsa)
- RT1-Db2 (RT1 class II, locus Db2): implicated via orthology, IEA based on HLA-DRB1 (Hsa)
- RT1-M10-ps4 (RT1 class I, locus M10, pseudogene 4): implicated via orthology, IEA based on HLA-B (Hsa)
- RT1-M2 (RT1 class Ib, locus M2): implicated via orthology, IEA based on HLA-B (Hsa)
- RT1-S3 (RT1 class Ib, locus S3): implicated via orthology, IEA based on HLA-B (Hsa)

Disease: Meniere's disease
A vestibular disease characterized by vertigo, low-pitched tinnitus and hearing loss.
Identifier: DOID:9849
Synonyms: auditory vertigo; auditory vertigos; Aural Vertigo; Meniere's Syndrome; Meniere disease; Menieres Disease
Parent terms: is a endolymphatic hydrops
